Organism: Mus musculus
Source: Alliance of Genome Resources curated wild-type expression
Aspect: anatomical structure

Genes expressed here (8):
- Emcn (endomucin): (TS22, immunohistochemistry) PMID:34174014; (TS21, immunohistochemistry) PMID:34174014
- Kdr (kinase insert domain protein receptor): (TS15, RNA in situ) PMID:10742113
- Ostf1 (osteoclast stimulating factor 1): (TS18, knock-in reporter) PMID:28936620
- Egfl7 (EGF-like domain 7): (TS13, RNA in situ) PMID:18694565; (TS21, RNA in situ) PMID:14592969
- Sox18 (SRY (sex determining region Y)-box 18): (TS18, RNA in situ) PMID:10742113; (TS20, RNA in situ) PMID:10742113; 1 more
- Pecam1 (platelet/endothelial cell adhesion molecule 1): (TS15, immunohistochemistry) PMID:25084151; (TS23, immunohistochemistry) PMID:30098998; 2 more
- Cd34 (CD34 antigen): (TS16, immunohistochemistry) PMID:9310481
- Mir126a (microRNA 126a): (TS13, RNA in situ) PMID:18694565

Further genes annotated to more specific terms (34):
Abhd2 Acta2 Acvrl1 Apln Aplnr Asb4 Cdh5 Cxcl12 Dll4 Edn1 Epas1 Ephb4 Erg Fgd5 Flt1 Flt4 Foxf1 Gata2 Kit Mapk1 Mapk3 Mmp17 Mtus1 Notch4 Nrp1
Procr Runx1 Smad1 Smad5 Smad9 Tek Tmem204 Vezf1 Vps26b

Structure: trunk blood vessel
Identifier: EMAPA:37237
Parent terms: is a blood vessel; part of trunk
Child terms with annotated genes: abdominal segment blood vessel (1); intersomitic blood vessel (39)
